Organism: Mus musculus
Source: Gene Ontology annotations
Aspect: biological process
Evidence codes: IMP mutant phenotype

Genes annotated directly (2):
- Hes5 (hes family bHLH transcription factor 5): involved in, IMP PMID:12208538
- Hes1 (hes family bHLH transcription factor 1): involved in, IMP PMID:12208538

Further genes annotated to more specific terms (2):
- Notch1 (notch 1)
- Dll1 (delta like canonical Notch ligand 1)

GO term: negative regulation of inner ear receptor cell differentiation
Any process that stops, prevents or reduces the frequency, rate or extent of inner ear receptor cell differentiation.
Identifier: GO:2000981
Synonyms: negative regulation of inner ear hair cell differentiation
Parent terms: is a negative regulation of mechanoreceptor differentiation; is a regulation of inner ear receptor cell differentiation
Regulates: negatively regulates inner ear receptor cell differentiation
Child terms with annotated genes: negative regulation of inner ear auditory receptor cell differentiation (4)
